Organism: Rattus norvegicus
Source: miEAA, GO Annotations indirect mature

microRNAs (2):
rno-miR-17-5p, rno-miR-1-3p

microRNA set: lysosomal lumen (GO:0043202)
